Set: Hypermethioninemia
Species: Homo sapiens
Database: Harmonizome dataset DisGeNET Gene-Phenotype Associations
Description: An amino acid metabolic disorder that involves an excess of the amino acid methionine, in the blood. This condition can occur when methionine is not broken down properly in the body. (Human Disease Ontology, DOID_0050544)
Link: https://www.disgenet.org/browser/0/1/0/C1847720
Set type: phenotype
Association: gene-phenotype associations curated from genetic association studies
Measurement: genetic association by data aggregation from genome-wide association and other genetic association studies

Genes (16):
- MCCD1 (mitochondrial coiled-coil domain 1)
- CBS (cystathionine beta-synthase)
- MMP2 (matrix metallopeptidase 2)
- SPP1 (secreted phosphoprotein 1)
- FAH (fumarylacetoacetate hydrolase)
- MAT2A (methionine adenosyltransferase 2A)
- SKIC3 (SKI3 subunit of superkiller complex)
- MAT1A (methionine adenosyltransferase 1A)
- LOC102724560 (cystathionine beta-synthase like)
- ACAT1 (acetyl-CoA acetyltransferase 1)
- GNMT (glycine N-methyltransferase)
- MTRR (5-methyltetrahydrofolate-homocysteine methyltransferase reductase)
- SLC25A13 (solute carrier family 25 member 13)
- ADK (adenosine kinase)
- IL6 (interleukin 6)
- AHCY (adenosylhomocysteinase)
